Gene set: GOBP_METANEPHRIC_NEPHRON_DEVELOPMENT
Species: Homo sapiens
Database: MSigDB 2026.2.Hs, GO biological process
Description: metanephric nephron development
Exact source: GO:0072210

Members (35):
AGTR2 AQP1 BMP4 CD34 EGR1 FOXD1 GDNF GREM1 HES1 HES5 IRX1 IRX2 KIF26B LGR4 LHX1 LIF NPHS2 OSR1 PAX2 PAX8 PDGFB PDGFRA PDGFRB PKD1 PKD2
RET SALL1 SIX2 SMO SOX8 SOX9 STAT1 TCF21 TFAP2B WT1
